hereditary spastic paraplegia 80
Mus musculus, Alliance of Genome Resources disease annotations

A hereditary spastic paraplegia characterized by juvenile-onset of progressive spasticity and hyperreflexia affecting mainly the lower limbs that has material basis in heterozygous mutation in the UBAP1 gene on chromosome 9p13.3.

Identifier: DOID:0112341
Synonyms: autosomal dominant spastic paraplegia 80; SPG80; UBAP1-related condition
Parent terms: is a autosomal dominant disease; is a hereditary spastic paraplegia
Evidence codes: IEA electronic annotation; TAS traceable author statement

Associated genes (1):
- Ubap1 (ubiquitin-associated protein 1): implicated, TAS (Ubap1<em1Yta>) PMID:35962060 | implicated via orthology, IEA based on UBAP1 (Hsa)
